disaccharide binding
Canis lupus familiaris, Gene Ontology annotations

Binding to a disaccharide. Disaccharides are sugars composed of two monosaccharide units.

Identifier: GO:0048030
Parent terms: is a oligosaccharide binding
Child terms with annotated genes: lactose binding (3)
Aspect: molecular function
Evidence codes: IBA biological aspect of ancestor; IEA electronic annotation

Genes annotated directly (1):
- LGALS3 (galectin 3): enables, IBA; IEA

Further genes annotated to more specific terms (3):
- A0A8I3PXB6
- LGALS1 (galectin 1)
- LGALS12 (galectin 12)
